# ATP5S

Organism: Homo sapiens
Source: miEAA, miRTarBase mature

microRNAs (40):
hsa-miR-297 hsa-miR-1910-3p hsa-miR-34a-3p hsa-miR-506-5p hsa-miR-223-5p hsa-miR-4257 hsa-miR-675-3p hsa-miR-6086 hsa-miR-630 hsa-miR-744-5p hsa-miR-1277-5p hsa-miR-6516-5p hsa-miR-4307 hsa-miR-6511a-5p hsa-miR-34a-5p hsa-miR-3157-5p hsa-miR-567 hsa-miR-26a-2-3p hsa-miR-548o-3p hsa-miR-511-3p hsa-miR-3924 hsa-miR-2467-3p hsa-miR-4691-3p hsa-miR-892c-5p hsa-miR-8068
hsa-miR-3146 hsa-miR-455-3p hsa-miR-5011-5p hsa-miR-6499-3p hsa-miR-3612 hsa-miR-377-5p hsa-miR-4480 hsa-miR-650 hsa-miR-4282 hsa-miR-1247-3p hsa-miR-190a-3p hsa-miR-203b-3p hsa-miR-1323 hsa-miR-26a-1-3p hsa-miR-3149
